elongated tetranucleate vegetative cell with fragmented septum
Schizosaccharomyces pombe, PomBase single-locus phenotype annotations

A cell morphology phenotype in which vegetative a cell is elongated, and contains four nuclei and pieces of a septum that does not completely bisect the cell.

Identifier: FYPO:0004045
Synonyms: elongated tetranucleate cells with fragmented septum during vegetative growth; long tetranucleate vegetative cell with fragmented septum
Parent terms: is a elongated tetranucleate vegetative cell; is a tetranucleate vegetative cell with fragmented septum

Genes whose perturbation gives this phenotype (3):
- hif2 (Set3 complex subunit Hif2): hif2delta (deletion, cell growth assay) PMID:22347452
- lsg1 (Lsk1 complex gamma subunit lsg1): lsg1delta (deletion, microscopy) PMID:21931816
- lsk1 (P-TEFb-associated cyclin-dependent protein kinase Lsk1): lsk1delta (deletion, microscopy) PMID:21931816
